L-iditol 2-dehydrogenase (NAD+) activity
Canis lupus familiaris, Gene Ontology annotations

Catalysis of the reaction: L-iditol + NAD+ = L-sorbose + NADH + H+. Acts on a number of sugar alcohols, including (but not limited to) L-iditol, D-glucitol, D-xylitol, and D-galactitol.

Identifier: GO:0003939
Parent terms: is a alcohol dehydrogenase (NAD+) activity
Aspect: molecular function
Evidence codes: IBA biological aspect of ancestor; IEA electronic annotation

Genes annotated directly (1):
- SORD (sorbitol dehydrogenase): enables, IEA; IBA
